Gene set: Leukemia (part 1 of 3)
Species: Homo sapiens
Database: Harmonizome dataset DISEASES Text-mining Gene-Disease Association Evidence Scores 2025
Description: A cancer that affects the blood or bone marrow characterized by an abnormal proliferation of blood cells.. A progressive, malignant disease of the blood-forming organs, characterized by distorted proliferation and development of leukocytes and their precursors in the blood and bone marrow. Leukemias were originally termed acute or chronic based on life expectancy but now are classified according to cellular maturity. Acute leukemias consist of predominately immature cells; chronic leukemias are composed of more mature cells. (From The Merck Manual, 2006)|A malignant (clonal) hematologic disorder, involving hematopoietic stem cells and characterized by the presence of primitive or atypical myeloid or lymphoid cells in the bone marrow and the blood. Leukemias are classified as acute or chronic based on the degree of cellular differentiation and the predominant cell type present. Leukemia is usually associated with anemia, fever, hemorrhagic episodes, and splenomegaly. Common leukemias include acute myeloid leukemia, chronic myelogenous leukemia, acute lymphoblastic or precursor lymphoblastic leukemia, and chronic lymphocytic leukemia. Treatment is vital to patient survival; untreated, the natural course of acute leukemias is normally measured in weeks or months, while that of chronic leukemias is more often measured in months or years. (Experimental Factor Ontology, EFO_0000565)
Set type: disease
Association: gene-disease associations from automated text-mining of biomedical literature
Measurement: association by text-mining

Genes (7226):
ABL1, FLT3, BCR, CD19, CD34, TP53, RUNX1, BCL2, RARA, MYC, NPM1, CD33, KIT, AKT1, LOC102723407, CD8A, CD4, KMT2A, CD38, CD5, PIK3CD, PIK3CA, MLLT3, TET2, PIK3CG,
PIK3CB, DNMT3A, IL2, ETV6, JAK2, CD22, PTPRC, MCL1, MTOR, BTK, CASP3, ASXL1, ANXA5, CD7, CSF3, IFNG, BCL2L1, STAT3, EGFR, IDH1, IL3, CEBPA, IL3RA, NOTCH1, IDH2,
IL6, TNF, ASPG, CCND1, ANPEP, STAT5B, ERBB2, CSF2, NCAM1, IKZF1, GAPDH, HOXA9, EZH2, SRC, PTEN, BAX, CTNNB1, AFF1, TGFB1, STAT5A, NRAS, ACTB, WT1, MME, RUNX1T1,
H3-3B, H3C12, KRAS, PBX1, CD274, IFNA1, H3-5, H3-4, H3C13, CDKN2A, PAX5, CD28, CD2, ZAP70, TAL1, SRSF2, NUP98, ATM, HDAC9, PARP1, MYB, CXCR4, CD44, SPI1, MEIS1,
GATA1, BCL2L11, ITGAM, MLLT1, FCGR3A, BRAF, TNFRSF9, LCK, GATA2, DNMT1, MDM2, CYCS, IL15, IL1B, KITLG, IL10, CASP9, TCF3, EVPL, PSMA7, JUN, LMO2, FCGR3B, CTLA4, NFKB1,
TCL1A, DOT1L, HIF1A, CD247, MLLT10, BIRC5, CXCL12, DNTT, TCL1B, PTPN11, CASP8, U2AF1, ALB, PXDN, PXDNL, BRD4, MYH11, IL4, KLRK1, ABCB1, EGF, MAPK3, PDGFRB, EP300, FUT4,
IL7, CBFB, ESR1, CDK4, FLT3LG, JAK1, MPO, CDKN1A, HLA-A, CD52, CDK2, BCL6, PIK3C3, TNFRSF8, IFNA2, PROM1, CEP70, HSP90AA1, SYK, BRCA1, PRF1, PDGFRA, XIAP, HAVCR2, ALK,
HSP90AB1, CD79A, LYN, GZMB, HDAC1, FOXP3, CSF3R, ZBTB16, CXCL8, CALR, CDK6, ABCG2, FASLG, CDH1, SPN, STAT1, SOX2, CD40, MECOM, CD86, IL7R, NUP214, PRAM1, CD80, IFNA17,
PMAIP1, KDM1A, CRLF2, PDCD1, IFNA8, IFNA10, IFNA4, IFNA13, IFNA14, IFNA21, IFNA6, IFNA7, IFNA5, IFNA16, B2M, MATK, JAK3, RUNX2, MMP9, CDK1, POU5F1, THPO, NANOG, FN1, CSF1R,
CD47, FBXW7, TLX1, BMI1, CREBBP, COMMD3-BMI1, ZRSR2, CD27, GSK3B, TFRC, ITGAX, CD24, PML, CLEC12A, CHEK1, HBZ, CCK, IL1A, KAT6A, DNMT3B, KAT2B, E2F1, CD1D, CD79B, FOXO3,
TERT, CD40LG, LAG3, MYCN, FGF2, CDKN1B, KDR, NF1, CCNL2, CDKN2B, CCL2, EPO, ELL, CDK9, CD69, FCGR1A, KLRC1, MAP2K1, FAS, CTCF, NFKBIA, ICAM1, WDR5, IRF4, EBF1,
CCR7, MPL, IGF1R, RPS6KB1, CREB1, SELL, PHF6, FOS, B3GAT1, SIRT1, H2BC21, SETBP1, NCR3, NTRK1, CHEK2, FOXO1, SLAMF1, STUB1, KMT2C, TNFRSF10B, TLX3, CCNB1, TCHP, SNAI1, METTL3,
INS, FIP1L1, TLR4, GATA3, DICER1, SDC1, HSPA4, CCNA2, BRCA2, XPO1, CD276, MYD88, FGFR1, PCNA, BCL2L2, KLF4, NCR1, KLRD1, LYL1, TET1, PRKDC, IL17A, KAT2A, CD1C, BECN1,
PLK1, RELA, SETD1A, IDO1, CCND2, BAALC, STAG2, BIRC3, TNFRSF4, IL2RA, CCR5, THY1, SETD2, KDM6A, RHOA, CCNA1, CBFA2T3, HRAS, AR, IGF1, MMP2, CD1B, CSF1, IFNB1, LEF1,
DIABLO, RAG2, GFI1, SUZ12, RUNX3, MET, CRKL, CD1E, EPCAM, IL18, CD226, TIGIT, ITGA2B, LAMP1, EWSR1, CD1A, VAV1, GYPA, CD48, IL2RG, AXL, CCND3, NOTCH2, ABCC1, EIF2AK3,
GRB2, HOXA10, CEBPE, TNFRSF17, TOP2A, AFDN, BCL2A1, CCL5, ATR, CDH2, ZEB1, REL, TNFSF10, EIF4E, HDAC2, CFLAR, ITGB3, APAF1, CDC42, CCL3, DEK, PTGS2, HDAC3, HOXA7, EPOR,
COLEC10, TOP2B, FYN, ZNF384, PDCD1LG2, IL13, CYP3A4, CXCL10, ETS1, FTO, NCR2, BCL11B, ERVW-1, CD200, DHFR, CRBN, H2AC18, PPARG, AGO2, RAG1, H2AX, PKM, CD68, AURKB, H2AC20,
JAG1, SMARCA4, VCAM1, TPMT, CRP, CD9, ANXA8, IRF8, DCK, EGR1, RAD51, EHMT2, KIR2DL1, EIF4EBP1, GLIS2, NSD1, NCOR1, DROSHA, AURKA, DAXX, SIRPA, PRMT5, SHH, METTL14, PECAM1,
HLA-C, BRD2, MUC1, ALKBH5, KLRC2, PLCG2, HDAC6, TET3, TNFSF13B, IL5, ABL2, H4C6, MSLN, SLC2A1, MX1, MAPK1, CD58, FOXM1, TBX21, SOCS1, SLCO6A1, ERBB3, LMO1, HNF4A, ALDH1A1,
RBPJ, GLI1, ITGA4, H4C7, MAPK8, HLA-B, ICOS, KMT2D, GPT, RET, ASH2L, TNFRSF10A, ASNS, CCL4, MEN1, PRAME, CR2, RBM15, P2RY8, CD70, TNFRSF1A, MRTFA, SNAI2, DNAH8, TLR9,
SH2B3, BRD3, HLA-E, NT5E, PRDM1, IKZF3, ATRX, CTAG1B, SDHC, BIRC2, TYK2, PTK2, SCARB1, SMAD3, RAD21, RAF1, RBBP5, FADD, TP53BP1, IKBKB, PGR, ITGAE, CD36, SMAD4, DHFR2,
FLT1, IRF1, HCK, NOTCH3, CDK7, CDKN3, DDX41, WEE1, ATG5, AICDA, NR3C1, SCARB2, HMOX1, JAG2, PBX3, TRAF6, TNFSF9, NSD2, CBL, HGF, KDM5A, SMAD2, HPRT1, YTHDF2, KIR3DL1,
CXCL9, CASP1, TXN, USP7, MDM4, CARD11, FANCD2, TLR2, TLR7, CENPV, SUMO1, F3, XRCC6, RELB, IGF2, NFE2L2, RARS1, CHUK, MICB, CASP7, NUCLEOLIN, TYMS, ITGB1, TK2, FGF7,
CEL, PSIP1, SUV39H1, ATG7, HMGA2, MGMT, KAT5, CD99, KDM6B, ERV3-1, LDHA, SKP2, SP100, CD81, TLR3, ARG1, CXCR3, HOXB4, WTAP, ERVFRD-1, SMC3, CISH, BCL3, FCGR2A, ARID5B,
ARID1A, STK11, WNT5A, ERBB4, BCL11A, FGF4, NUDT15, ITK, CCNT1, NES, YY1, CD163, GFI1B, FANCA, IGLL5, STAT6, BLNK, LGALS9, HSPA5, CDC25C, FCGR2B, PIM2, RARG, NCOR2, ZEB2,
ENTPD1, MSI2, PLCG1, GADD45A, IDO2, PHGDH, RAD50, PRMT1, EOMES, ITGB2, SPP1, CDA, EPAS1, MAF, ADA, ATP7A, HNMT, MMUT, NFKB2, CXCL1, PLEK, PVR, KMT2E, CD99L2, TWIST1,
MLH1, PLEK2, EMB, FGF10, DAPK1, FGF5, ULK1, CD96, SOX4, FGF8, FGF3, LOX, PRKACB, CDC25A, ULBP1, RTL10, CEBPB, KEAP1, ELANE, FGF17, FGF9, PPM1D, TBP, IRF3, SOCS3,
RB1, HOXA5, HNRNPC, HDAC4, TCF7, NT5C2, TOP1, FGF18, FGF6, BRDT, POTEF, FGF16, FGF20, BBC3, CD63, CCR2, MEF2C, XBP1, IL11, DGCR8, PRKACA, ENG, FGF22, PTCH1, PRKACG,
CD37, YTHDF1, KLF1, FOLH1, BMP4, CALM3, DLL4, LIN28A, MTHFR, PPIG, KIR2DL3, TBL1X, CXCL13, YAP1, YTHDC1, SRF, EIF2AK2, SELE, CD83, RARB, HDAC8, CCNE1, CTRL, ELAVL1, ITGAL,
XRCC5, GSTP1, AXIN1, FGFR3, NCOA2, AFF4, MAPK14, SP1, JUND, DUX4, GLB1, PMEL, SF3B1, EPHA2, IL2RB, SQSTM1, SHC1, ESR2, INPP5D, MAP1LC3B, CXCR2, IRAK1, TEK, SETDB1, MN1,
RASA1, PDCD4, NQO1, CD244, EML4, LDB1, MEF2D, RIPK1, PREB, HMGB1, SETD1B, TSC2, RNF4, AKT2, CEACAM5, STAT2, MAML1, MLLT6, CDK8, CALML3, CALML6, CALML5, RPS6KA1, NTRK3, CALML4,
TGFBR2, IL6R, SMO, NECTIN2, LIF, CXCR5, LMNB1, DKK1, KLK3, MSH2, ASB2, IL15RA, VWF, BANF1, FOLR1, SRSF1, SLAMF7, NUMBL, KDM5B, HLA-G, IL9, ITGA6, NR4A1, SMC1A, MYH14,
H1-0, DLL1, GSTM1, PRKCA, FUS, FER, XPO5, BAK1, HK2, CSNK1A1, VCL, GPX3, CDH17, IKZF2, RPTOR, BTLA, BCORL1, FOLR2, THBS1, TNFSF11, FOXP1, SOX9, NUMB, SIRT2, CASP2,
BTRC, CCL22, SAMHD1, DUSP1, NOTCH4, PPARGC1A, WNT3A, ULBP2, CAV1, IKBKG, ETS2, FOXO4, RABIF, FGF13, LGALS4, GAS6, CADM1, SOS1, RCOR1, UBE2I, NUTM1, LGR5, DTX1, GLI2, CUL1,
AHR, NLRP3, MLF1, GLS, CGAS, GPX2, ARG2, CD3E, IL22, TRAF3, ALKBH1, CCL19, GAB2, PIK3R1, IRF7, GZMA, MLLT11, SPHK1, PTK7, HCST, CYLD, SOX11, SOCS2, DDX53, LGALS9C,
HSPB3, DPY30, SKP1, NOG, TYRO3, TNFAIP3, PALB2, HEY1, CUX1, IGF2BP1, SUMO2, PTPN6, GPX7, LGALS9B, CD74, PIWIL1, FANCC, MRC1, MSH6, TIA1, TERF1, CDKN1C, FGFR2, F2, MAGEA3,
NRP1, VPREB1, GPX8, HNRNPA2B1, RPS6KB2, SDHB, PIWIL4, KDM4C, EIF2S1, NEDD8, CYBB, TMC6, LILRB1, FGR, EIF4A1, GPX5, GPX6, TNFRSF13C, CDKN2C, SALL4, DHODH, AKT3, XRCC1, SELP, NFATC1,
HOXD13, KDM4A, FCER1G, PTCRA, ID1, UHRF1, NCR3LG1, HRK, PRDM16, CA9, HSPB1, BNIP3, DDIT3, LGALS3, BCL2L10, CD59, TCF4, DUSP5, PXN, TMPRSS2, ZMYM2, KAT6B, TAL2, ROS1, RAD52,
NGF, NGFR, ASXL2, FLT4, GLS2, RPS14, RASSF1, SMARCA2, CARM1, RICTOR, HLA-DRB1, PRKCB, RAC2, DDX3X, GPX4, TRAT1, HNRNPA1, CTSB, RPL5, PLAU, TBK1, ID2, ZUP1, HDAC11, MYOD1,
YBX1, ERN1, GOLGA4, LIN28B, ERG, MAML3, SLC29A1, DNMT3L, PLG, BRD9, ANXA2, CDH5, HSPA8, RPS6, SLC1A5, ANKRD26, E2F3, HSPB2, ATG12, MAPRE2, SMARCB1, TNFRSF18, CRK, BIK, BCL10,
LCP2, BCAT1, EIF4A2, KLF2, ROR1, MITF, ANXA1, TGFBR1, GSK3A, CDK5, CXCR1, NSD3, SBDS, INSR, ATF3, MAML2, SETD7, VIRMA, CD55, TRIM24, VEGFC, IMPDH2, IL1R1, FANCG, JARID2,
TRIM28, PAX3, DPP4, EED, HNRNPK, MALT1, TGFA, LDB2, DKC1, APP, TYR, KDM2B, EGR2, CCL17, FOXA1, FANCI, CDC20, DYRK1A, ANGPT1, SIN3A, KLRG1, CUL3, CYP1A1, KLRB1, HMMR,
PTK2B, TDG, TASP1, SOD2, CLEC4C, ADAM17, IFNAR1, CSK, IL13RA2, MAP3K5, ACKR2, CCNT2, CXCL11, PIM3, ABCC4, CCN2, SERPINE1, GUSB, TBL1XR1, SPIB, ERCC1, TLR8, ADAR, RIPK3, CTBP1,
DLL3, TNFSF4, U2AF2, NFE2, ARHGEF12, BMF, PI3, TNFRSF14, WRN, RPS6KA3, ATF6, IGF2BP2, CTCFL, RNF2, TIMP1, CCL21, AXIN2, ATF4, CD160, PPARA, YTHDF3, HOXA4, LEP, EIF4G1, GNLY,
CCR1, STMN1, PRTN3, PTS, CTSS, TYROBP, WAS, MYBL2, ZFPM1, AOC3, IGF2BP3, IRAK4, WNT1, PTPN1, ALCAM, FH, PGK1, HMGCR, ULBP3, IL33, TRIB2, KAT7, TGFB2, EEF2, APOE,
YTHDC2, ABCC2, SIRT3, ID3, SIRT6, HIPK2, SLC19A1, G6PD, APOBEC3G, SFRP1, ARNT, CYP3A5, NFATC2, CYP19A1, MTAP, ISG15, TOX, MS4A1, RRM2, SRSF3, EEF1A1, AFP, IRF2, MAPK7, H6PD,
VIM, MYCL, GATA4, FASN, MLKL, TCF12, CIITA, CHD4, BACH2, LILRB4, ID4, OGA, XRCC4, MYO1G, H2AZ1, ACE, FOSL1, THBD, CCRL2, CCR6, ALOX5, PIM1, MMP1, SET, RBBP4,
NCOA3, RBX1, PF4, EZH1, PRDM2, CSNK2A2, ACP5, IGLL1, CXCL2, MECP2, PTHLH, ROCK1, BDNF, MERTK, STIL, DDIT4, CD3D, E2F2, DDB1, FKBP1A, ETV1, CCNE2, APEX1, ADAM10, IGFBP3,
TTC4, VDAC1, IRS1, TRIB1, DDR1, STAT4, CAMKMT, TINF2, HNRNPDL, ZC3H13, H2BC5, SLC22A1, HEXIM1, GPC3, SMAD7, CSF2RA, PIP4K2A, ASH1L, PICALM, ITGA2, RAD51C, MMP3, CFL1, PTPN2, PMS2,
RHEB, RBBP8, SGK1, ACLY, LTF, USP9X, NAMPT, TWSG1, RASGRP1, LILRB2, KLF5, FURIN, CTSG, SRRT, TSG101, CYP2D6, SMARCA5, WIF1, CCL20, KIR3DL2, BMP2K, HPGDS, GP1BA, PDGFB, TRADD,
LMNA, BMP2, ARAF, MMP7, HCLS1, MYOM2, MED12, BUB1B, BID, KDM4B, MDC1, ZNF629, CD82, SLC7A11, ITGA5, LSM2, CBFA2T2, TJP1, ZNF436, POLR2A, RING1, ZNF763, ZNF44, CEBPD, CCR4,
ZNF501, ZNF569, FEN1, DVL1, GSR, KCNH2, PSMB9, MMP14, RPL11, KDM5C, BATF, LTA, PCSK9, TNFRSF13B, NUMA1, NR4A3, SIGLEC7, BTG2, LIG4, METTL16, CTTN, KMT2B, MAPK9, HDAC10, LMNB2,
SETMAR, H2BC4, ILK, CEACAM6, SRY, ENO1, FHIT, BSG, FOLR3, TRDMT1, ANGPT2, FBL, IL4R, CNTN2, BGLAP, SP140, SAMD9, ENDOG, CIP2A, ITIH4, SLAMF6, IFIH1, EGLN1, MAPK12, PSCA,
CYP2C9, NFKBIE, BRIP1, HSP90B1, C3, ABCC5, CFL2, SMYD2, SHMT2, CCNC, CASP6, IRF9, DUSP6, FANCM, HIC1, EIF2AK4, SLX4, SAMD9L, MAPK11, SPHK2, EXO1, ABCC3, OSM, LOC102723996, TRIM17,
PLAUR, CEACAM8, CSPG4, AREG, PBRM1, AMBP, H2BC15, CDK12, CX3CR1, FCGRT, CXCL5, KDM3A, EZR, UCHL1, TACC3, OLIG2, COL1A1, ATG3, LRP6, MAP2K4, PBX2, HOXA11, MAVS, NRG1, RHD,
MAGEA1, CD209, SELPLG, IZUMO1R, TXNIP, TIGAR, TNFRSF1B, IFNGR1, ZBTB7A, BMX, LATS2, CANX, CDC25B, PDK1, SMYD3, XPR1, RPS6KA2, SLC3A2, SSBP2, ATP4A, SATB1, LAIR1, TSLP, ATP12A, KIR2DL4,
BAG6, MAPK13, JMJD1C, SREBF1, LRP5, PTBP1, ITPA, UGT1A6, RANBP2, UBA1, CBX5, FAT1, MAP3K1, PRKCD, KDM1B, RPS19, SLCO1B1, AGT, EEF1A2, ELL2, RXRA, CYP2C19, TK1, BUB1, VHL,
TRIB3, GPT2, TOP1MT, CCR9, SLC2A3, SLC7A5, MSI1, ACE2, TLR1, CD93, CDX2, TIMP3, SSX2, MAP3K7, NTRK2, DLK1, ODC1, TRIM5, PSMD5, PIK3R2, BAD, SUFU, H2BC12, ETV4, NFIL3,
BCL9, ITPR1, SEPTIN6, CDKN2D, ASS1, AKT1S1, ICOSLG, UGT1A1, ITPR3, CLEC7A, DNAJB1, CDT1, UGT1A4, ITGAV, NOX4, LATS1, CUL4A, HOXA13, TP53INP1, GFAP, BST2, CBX7, IGFBP2, PTGDR, CYP26A1,
ARID1B, FOSB, RBM39, BRPF1, TAF1, PDGFA, E2F4, KLRF1, MYOG, PDPK1, RBM8A, HOXB7, PPARD, MAP1A, DDX5, CD3G, HHEX, CDC6, FANCF, RRM1, S100A4, PABPC1, ADORA2A, TXNRD1, H2BC1,
EHMT1, FANCL, ENO2, RORA, PFKFB3, SMARCC1, USP14, MSN, BCAR1, EIF3A, CD72, RAB27A, PLK2, XDH, IHH, KMT5A, PPP1R12C, EPS15, MAP2K2, BLK, H2BC14, TP63, CASP8AP2, HSPA1B, POLI,
NEDD4, SOD1, SPOP, ZFP36L2, CDC37, CD200R1, HOXA6, PNP, IFNAR2, MAFB, DNM2, UGT1A10, HP, HOXB3, UGT1A7, GABARAPL1, SFRP2, TFEB, ABCA1, NPTN, MT1E, RNF8, CD46, S1PR1, USP1,
HOXA3, CYP2E1, NFIA, H2BC3, PHF23, CPT1A, H2BC11, H2BW2, CTRB1, MTHFD1, H2BC17, RPS15, VSIR, H2BC13, MMP13, PAX6, IKBKE, TLN1, H2BC18, CBX8, KLF6, RHOB, NKX2-1, GDF15, UGT1A8,
PFKM, H2BW1, CTRB2, HES5, MYH9, PCSK7, UBE2N, SIRT7, POMC, HCFC1, HBB, GJA1, ETNK1, SOX10, ARID2, FCER2, RNF20, H2BC9, ABCB5, CXCR6, SLC16A3, RB1CC1, NF2, PPBP, CTSD,
HBEGF, CD207, AKR1C3, LIFR, FANCB, TIMP2, PIAS1, GNAQ, IL21R, SHMT1, FLI1, SFPQ, TTN, ADIPOQ, MAP1LC3A, TECR, CYP1A2, DEPTOR, ERCC2, UBE2S, BIRC7, TP73, RBBP7, NOS2, EGLN3,
ATG14, RPL22, FGF1, MVP, BARD1, SH3GL1, NME1, MIF, TRRAP, PSAT1, TOM1, CASP10, RBL2, PSMB8, GABARAPL2, GLI3, PAXIP1, KDM2A, APC, HOXB8, CBX3, CTBP2, RHOC, NR4A2, SP7,
CASP4, IRF5, MYOCD, MTHFD2, DUSP12, RCC1, KAT8, PAX7, COL18A1, RALA, KDM3B, GSDMD, EDN1, DDR2, VTN, NR0B2, FZD9, CHD1, PRMT6, GATA6, BBOX1, SLC28A3, TCF7L2, DEFB1, CCL11,
MKI67, GDNF, SOS2, DIS3, HOXB5, FOSL2, AIM2, RPS27A, ARRB1, MUC16, MZF1, RDX, PCBP2, BPTF, HAX1, CR1, HTRA2, AFF3, EPHA1, ARRB2, CPSF6, CCNG1, COPS5, KRT5, MX2,
HNF1A, CHIC2, CYP1B1, SOX17, MCAM, DNAJB7, HLF, KCNA3, DHX9, AHCY, GAS7, FOXC1, CYP2B6, FOXO6, TRAF1, PER2, HUWE1, SDHA, SENP1, MKNK1, PHF8, SUV39H2, MYCBP2, SPARC, PTTG1,
HLA-DQB1, UBE3A, SLC2A4, TNKS, PGF, FLNA, IFI16, NOS3, GPRC5D, TXK, ATG13, PARP2, PRKN, UBTF, RAB5A, FTH1, SERPINC1, YWHAZ, OGG1, L1CAM, MRPS7, CEACAM1, XRCC3, IGF2R, PCSK5,
DKK3, ACKR3, EGLN2, PRDX1, ABCA3, TIAM1, MEIS2, HLA-DPB1, SERPINH1, PTH, RNF168, BATF3, NFIB, PINK1, BNIP3L, NXF1, GGH, SMARCA1, EIF4B, NIPBL, MAP1B, SMAD5, LAT, HNRNPU, PIGA,
TNFRSF11B, ANK1, GZMM, TUG1, SUCO, ADCY10, MAPKAPK2, HOXB2, CCNB2, SNCA, SIGLEC1, SERPINF2, P2RX7, ADGRE2, NKX3-1, MLST8, HDGF, GNAS, MDFIC, PRMT7, BCLAF1, USP22, UCHL5, WWOX, GADD45B,
PLAT, JMJD6, RBMX, SLC16A4, CD6, ADGRG1, ALPP, AURKC, NONO, RHOH, ZFP36L1, ACHE, HAMP, KRT19, MCF2, CHIA, RBM15B, KHDRBS1, SST, PFKP, ASCL1, ELF4, CCR3, PPP2CA, MAP1S,
KIF11, PCGF2, ATF5, CFTR, SH2D1A, INPP4B, PHC3, RAC1, CX3CL1, PBK, PKNOX1, MTR, WNT3, STIM1, AGO1, AGFG1, TLR5, CHKA, DAPK2, CDK19, SIRT5, ALPL, TLN2, EIF5B, GSPT1,
GOLPH3, SAA1, PRDM14, IFITM1, PHLPP1, POU2AF1, LCN2, MUS81, LDLR, YES1, ALDH2, PIAS3, CENPE, LEPR, HSPA9, FZD7, HOXA2, RSPO1, SIAH1, IL1RAP, EFNA5, NR1I2, TAB2, CCR8, HDAC7,
DUSP22, ELN, FSCN1, PRL, MYBL1, CXCL16, CCN1, SEPTIN9, BOK, LIMK1, PIAS4, SESN2, BTN3A1, SLC7A1, BMP7, EIF6, ALPI, EPHB4, MCM7, COX4I1, ABI1, TAC1, CRH, HNRNPD, BAG3,
NCK1, SPEN, PGD, MSH3, FGFR4, NHEJ1, HOXB13, IL24, VTCN1, MMP11, PRKCZ, BCOR, IL32, FABP4, PROCR, S100A10, POT1, HOXD10, CXXC1, ZNF521, FANCE, NRARP, ATG4B, LY75-CD302, TGFB3,
DAPK3, BAG1, GCLC, DNM1L, MAP2K3, IFIT1, CIB1, TWIST2, SP3, SIRT4, SAA2, SERPINA1, GLUL, PEG10, LY75, CCNH, HNRNPH1, PDLIM7, ALDH1A3, CAMK4, KLHL6, MAU2, PLK3, CNOT3, SYP,
EPHB2, ETV5, UBE2K, FOXA2, TTR, DKK2, RNASEL, RPLP0, NOD2, CLU, RNH1, HOXB6, CLOCK, SRPK1, ARHGAP45, XCL1, CYP2C8, MPPE1, CCL1, LY9, ROCK2, FKBP5, NECTIN1, NFYA, PIK3R3,
ESRRA, CAMK2G, NAALADL1, CCL25, ERCC3, DVL2, MST1R, ZPR1, KRT8, LPL, PLK4, TYRP1, PTPRJ, HES1, TNFRSF25, UBC, USP18, SIGLEC12, TNKS2, MAPT, ALAS2, XPA, PTGER4, PLAGL2, HOXC8,
PDPN, DFFB, CUL2, AFF2, SFN, IL10RA, POSTN, FPR1, TOPBP1, GTF2B, BRD7, MCM4, NOP10, RAD9A, NEK2, TFAM, PRDX2, NDRG1, NCOA4, SPRED1, TUBB, MEF2B, TRIM33, NHP2, PTPN13,
CRABP1, MAT2A, IL1RN, KRT18, YEATS4, ZBTB7B, DDX10, ZFP36, HOXB9, IL6ST, FCRL5, HLA-DRA, MXI1, RTEL1, REST, PRPF8, GNRH1, TNK2, PRODH, CRY2, WASL, SIAH2, MAP2K7, VAV2, EGR3,
CD177, DCAF15, PCGF1, GSDME, THRA, GNA13, POLE, CLEC11A, CDX4, VEGFD, NFKBIB, CDH13, RNASE1, PTGS1, ATG16L1, UVRAG, ADRB2, MBD4, ZNF274, CSF2RB, ESRRB, MAPKAP1, ITCH, SUPT5H, LTBR,
COIL, IRF2BP2, BIRC6, PAX2, TRIM13, PTTG2, MAX, RACK1, ATIC, CSNK1E, CRY1, RECQL4, MELK, SORBS1, ZBTB33, CBX2, PIK3R5, HMGN1, PDIA3, TACSTD2, ESS2, ELL3, RPS6KA5, SIX1, ITGA1,
CKS1B, ITGB7, RANGAP1, OGT, TRIM25, APOA1, CENPA, RORC, RRAS, OAS1, NCOA1, PPIA, UGCG, MEF2A, PTP4A3, CUL4B, PSMB5, LYZ, G3BP1, LAMP2, FES, USP13, MTA1, CCNG2, CREM,
WRAP53, ELOB, HDAC5, PIK3R4, PRPS1, CA4, MRTFB, H3-3A, WDR82, CDC7, PRKD1, SMG1, MNX1, TLE4, FGFR1OP2, SF3A1, TNFRSF10C, NCF1, GFRA1, CKB, GCG, TFAP2A, REN, MKNK2, MUTYH,
CNOT1, UTY, SRSF10, SCIN, OCLN, ITGB4, WDR77, SRP72, CKMT1B, DHX15, CKM, COL1A2, SLC29A2, GSN, RPSA, CLSPN, NOX1, GLYATL1, CDR2, MBD2, ARID3A, DDX17, PPIF, FRZB, MAP3K8,
RALGDS, IFNGR2, GTF2I, HNRNPL, KRT14, PAX8, USP2, SMPD1, FMR1, USP15, PRPS1L1, PAK4, HEY2, HMBS, ACO1, PTK6, E2F6, CDK3, OAT, APOB, RAB11A, DLEU7, CD180, ALPG, MUC4,
BRD1, TNFRSF10D, DPYD, TLR6, CD300A, RCSD1, CUL5, TTK, CCL7, DNA2, PPP1R15A, ESPL1, CBLL1, LRP1, ZSCAN1, FZD1, PIAS2, ALDH7A1, GPM6B, KMT5B, IL21, CBX4, GART, KLHL7, MTDH,
HTT, BAZ2A, SCRIB, CD84, LGALS1, ALOX15, IFIT3, SMC5, CLEC10A, SH2D1B, MAOA, EFNB2, CDC45, EPHA3, ALKBH3, DDB2, RNF43, SLFN11, SFRP4, CCL18, RUVBL2, MAGEA4, EIF4A3, MFN2, CCL8,
ZMYM3, CKMT2, RHAG, USP28, GCLM, PPP2R1A, TP53BP2, FZD3, SENP3, CA2, TIRAP, UNG, SRGN, SPRY2, RAB27B, CTSL, FZD8, MMP10, BACE1, RYK, ICAM3, PIK3C2B, IL12RB1, NDC80, CHP1,
AEBP2, BUB3, BHLHE40, CAMP, SLC9A1, LY96, IL18R1, RUVBL1, NUCB1, DFFA, PGM1, GABPA, RAET1E, PRKCQ, SMPD3, PPIE, IL17F, RPL13A, CXXC4, TBCE, MACROH2A1, PRDM9, EREG, TRAF2, HLA-DPA1,
SMURF2, RYBP, KNG1, INPPL1, ARF6, CDK13, HOXC6, SLC35A2, WNT16, ORM1, RAD51D, CCDC6, FMC1-LUC7L2, MSR1, SCD, BCL7A, CXXC5, ADGRE5, RAD18, DEFB4A, UNC13D, NFKBIZ, CHD7, LUC7L2, NSUN2,
CBS, TNFSF8, AMH, CEP72, CD8B, GZMK, ATRIP, KCNN3, NEDD9, PEBP1, MARCKS, RPA2, SLIT3, UBE2C, ZMYND8, PDK2, ORM2, MAD2L2, NBN, NOL4L, EFS, ROBO1, FPGS, DOK2, PPP2R2A,
PAPOLA, HMGB3, SRSF6, FRK, HPSE, CTC1, ASAH1, S1PR2, FOXC2, NUPR1, CLTC, ANG, MPP3, MAP3K14, RPS24, IMPDH1, NR2F2, VEGFB, EGFL7, TERF2, PCBP1, PAPOLG, H3C3, IGFBP7, SUMO4,
IRS2, SIGLEC6, PHB2, USF1, GMPS, ACSL4, APOBEC3A, UPF1, FZD4, SLCO1B3, IQGAP1, CRABP2, CBR1, CD300C, STN1, HSPA1A, NKX2-2, H3C6, WNT4, NRIP1, PARN, TSC22D3, SLC16A1, TENT5C, MAGEC2,
SRPK2, KDM4D, ABCA2, QKI, NPPB, NKX2-5, TLE1, UBR5, POLB, ELK4, RPL15, ESCO2, ILF3, PRKD2, ABCG1, MTRR, IFIT2, CBX1, CITED2, WNT5B, HLX, MAOB, GADD45G, ZNF217, CTNND1,
APOBEC1, CAMKK2, WNT7A, TNFRSF21, TIE1, AMBRA1, UCP2, CNTF, KRT7, LIG3, EIF4G2, CXCL3, SOX6, TXN2, DOCK2, SREBF2, PTPRD, PTPRO, USP11, ACKR4, CENPF, TPM3, LRP1B, ABCC10, VAV3,
FZD5, MXD1, UBE2T, IRAK2, NFATC3, PLAG1, MAZ, MSX1, PRDX3, BST1, P4HB, APOBEC3B, NCOA6, UGT2B17, BCL6B, PRKG1, GLUD1, POLD1, SAE1, PDE4A, IGFBP1, NME2, PTPRK, H1-2, SMPD2,
EEF2K, FOXN1, SIGLEC15, DYRK2, VCP, NSMCE2, DKK4, RECK, F7, S100B, PRRX1, DDX4, ACIN1, PNMA3, IL16, ALDOA, CD151, NR1D1, RAD1, CHAF1B, MBNL1, FZD6, TOMM20, JCHAIN, DHX58
